MP_ABNORMAL_MOUTH_MORPHOLOGY
Mus musculus, MSigDB 2026.2.Mm, Mammalian Phenotype Ontology

any structural anomaly of the proximal portion of the digestive tract containing the oral cavity and bounded by the oral opening

Exact source: MP:0000452

Members (679):
4930453N24Rik, Abca12, Abcg5, Abi3bp, Acadsb, Acan, Acp4, Acvr2a, Adam23, Adamts2, Adamts3, Adamts6, Adgra2, Adgrf2, Aff3, Agap1, Agpat2, Akap9, Aldh1a3, Alkbh1, Alpl, Alx1, Ambn, Amelx, Amt,
Amtn, Ank, Ano5, Anp32b, Antxr1, Ap2b1, Apaf1, Apmap, Arb2a, Arhgap29, Arid5b, Arl6, Ascl5, Asph, Asphd1, Asxl1, Atg4b, Atmin, Atp6v0a1, Atr, Axin2, B9d1, B9d2, Barx1, Baz1b,
Bbx, Bcl11b, Bcorl1, Bdnf, Bmp7, Bnc2, Bnip2, Bpnt2, Cabp5, Cacna1s, Camk4, Capn6, Carm1, Cask, Casp3, Cbx1, Cbx2, Cbx5, Cc2d2a, Ccdc154, Ccdc90b, Ccl2, Ccn2, Ccnd1, Ccp110,
Cdk13, Cdk20, Cdkn1a, Cdkn1b, Cdkn1c, Cdo1, Cdon, Cep97, Cfap161, Chaserr, Chd1, Chd7, Chrd, Chrnb1, Chst11, Chst14, Chuk, Cilk1, Ckap5, Clcn5, Clcn7, Clock, Cnnm4, Cobll1, Col10a1,
Col11a1, Col1a1, Col27a1, Col2a1, Col7a1, Colgalt1, Cplane1, Cplane2, Cpne7, Cramp1, Creb3l2, Crebbp, Crk, Crkl, Csf1, Csf1r, Csgalnact1, Csnk2a1, Csrnp1, Ctnnb1, Ctnnbip1, Ctsk, Ctsl, Cyb5d1, Cyp2e1,
Cyp51, Dcaf5, Dcn, Dctn5, Ddc, Ddx10, Dhcr7, Dhrs3, Diaph1, Dip2a, Disp1, Dkk1, Dlg1, Dlx1, Dlx2, Dlx5, Dlx6, Dmp1, Dmrt3, Dnm2, Dnm3os, Dnmt3b, Dph1, Dpp9, Dsg3,
Dsp, Dspp, Dst, Dym, Dync2h1, Dyrk2, Dzip1l, E2f6, E330023G01Rik, Ece1, Eda, Edar, Edaradd, Edn1, Ednra, Ednrb, Efna5, Efnb1, Efnb2, Egfr, Ehbp1l1, Ehd1, Ehf, Ehmt1, Eif3k,
Elp1, Enam, Entpd2, Erf, Ermp1, Esrp1, Esyt1, Etnppl, Evc, Evc2, Exoc3l2, Eya1, Eya4, Fam107b, Fam20a, Fam20c, Fam219a, Fam227b, Fam83h, Fancc, Fanci, Fbxo11, Fbxw16, Fbxw18, Fbxw20,
Fbxw7, Fes, Fgf10, Fgf18, Fgf20, Fgf9, Fgfr1, Fgfr1op2, Fgfr2, Fgfr3, Fhip1b, Ficd, Fig4, Fign, Flna, Fmc1, Focad, Fos, Foxa2, Foxc2, Foxe1, Foxf2, Foxh1, Foxi3, Foxn3,
Foxn4, Fras1, Frem1, Fst, Ftl1, Fuz, Fzd2, Gab1, Gabrb3, Gabrg1, Gad1, Gadl1, Galnt3, Gas1, Gas2l2, Gata3, Gbx2, Gdf11, Gfpt2, Gja1, Gjb3, Gjb6, Glce, Gldc, Glg1,
Gli2, Gli3, Golgb1, Gpc6, Grb2, Grem2, Grhl3, Gsc, Gsk3b, Gskip, Gtf2ird1, Gzmb, Haao, Hacd1, Hand2, Hbs1l, Hesx1, Hhat, Hic1, Hipk2, Hmgb1, Hnrnpa1, Hoxa2, Hoxa3, Hoxb1,
Hoxb2, Hoxb8, Hoxc13, Hras, Hs2st1, Hsd17b4, Hsp90aa1, Hspg2, Hyal2, Ibsp, Ide, Idua, Ifng, Ifnk, Ift140, Ift172, Ift25, Ift27, Ift56, Ift88, Ihh, Il10, Il12b, Il1r1, Il4,
Impa1, Inhba, Inpp5e, Irf6, Irx1, Isx, Itch, Itga11, Itga6, Itgav, Itgb4, Itgb6, Itgb8, Jag2, Jkamp, Jmjd4, Jmjd6, Kat14, Kat6a, Kcnj13, Kcnj2, Kcnn4, Kdelr2, Kdf1, Kif20b,
Kif7, Kifbp, Klf4, Klhl25, Klk4, Kremen1, Krt13, Krt14, Krt16, Krt36, Krt4, Krt5, Krt6a, Krt6b, Krtap9-5, Kynu, Lama3, Lama5, Lamb3, Lamc2, Large1, Lasp1, Lef1, Lgr5, Lgr6,
Lhx5, Lhx8, Lmna, Loxl3, Lpar1, Lrp2, Lrp4, Lrp6, Lrrc32, Lrrk1, Ltbp1, Ltbp3, Luzp1, Lztfl1, Map3k11, Mast4, Mbd5, Mbd6, Mecom, Mecp2, Med13l, Megf8, Meis3, Memo1, Meox2,
Met, Mex3b, Midn, Miga2, Mink1, Mitf, Mks1, Mmachc, Mmp14, Mmp20, Mn1, Mnt, Morc2a, Msx1, Msx2, Mtf2, Mtmr9, Mybphl, Myh10, Myzap, Nabp2, Nbea, Ncoa3, Ncoa6, Ndst1,
Nectin1, Nectin3, Nedd4, Nf1, Nf2, Nfam1, Nfe2l2, Nfic, Ngfr, Nkx2-3, Nos2, Nosip, Notum, Npepps, Nphp3, Npr2, Nprl3, Nsd2, Nsun2, Ntn1, Nubp2, Nxn, Oas1c, Oca2, Odaph,
Os9, Osr2, Ostm1, Otud7a, Otx2, Pabir2, Pak1ip1, Papss2, Parva, Pax3, Pax6, Pax9, Pbx1, Pbx3, Pcgf3, Pcnt, Pcsk5, Pdgfc, Pdgfra, Pds5a, Pds5b, Pdss2, Peak1, Peds1, Pfas,
Pfdn1, Pgap2, Phc1, Pibf1, Pigv, Pitx1, Pitx2, Pkdcc, Pkhd1, Plod3, Plxnd1, Pnn, Pnpla1, Polr1b, Pomgnt1, Postn, Pou1f1, Pou2af2, Pou2f3, Ppfibp1, Ppp2r1b, Prdm16, Prdm8, Prickle1, Prrx1,
Prss47, Prtg, Psph, Ptbp2, Ptch1, Pth1r, Pthlh, Ptov1, Ptpn9, Pvr, Qrich1, Qsox1, Rab34, Rad23b, Rai1, Rasl11b, Rax, Rbbp7, Rcn3, Recql4, Relt, Rere, Rfng, Rgl1, Rgs2,
Rhobtb3, Rims4, Ripk4, Rlbp1, Robo1, Rogdi, Ropn1l, Ror2, Rpgrip1l, Rpl38, Rps6ka3, Rspo2, Runx2, Ryk, Ryr1, Sall3, Samm50, Satb2, Sc5d, Schip1, Sclt1, Sdccag8, Setd5, Sfn, Sgpl1,
Sh3bp2, Sh3pxd2a, Sh3pxd2b, Sharpin, Shh, Shox2, Shroom3, Sim2, Sirt1, Sirt6, Six1, Six2, Ska1, Ski, Skor2, Slc10a7, Slc13a4, Slc20a2, Slc24a4, Slc25a1, Slc25a21, Slc26a2, Slc27a4, Slc32a1, Slc35a3,
Slc35d1, Slc39a13, Slc39a9, Slc4a2, Slc4a4, Slc6a3, Slc6a5, Slc7a7, Slco4c1, Slmap, Slx4, Smad7, Smg1, Smoc1, Smoc2, Smpd3, Snai2, Snx10, Snx3, Sos1, Sostdc1, Sox11, Sox2, Sox3, Sox5,
Sox9, Sp3, Sp6, Sp8, Sparc, Specc1l, Spi1, Spred1, Spry2, Spry4, Sptbn1, Src, Ssu2, St14, Stac3, Stag1, Strada, Sufu, Sumo1, Tapt1, Tbc1d32, Tbx1, Tbx10, Tbx2, Tbx22,
Tbx3, Tchp, Tcirg1, Tcof1, Tctn2, Tead1, Ten1, Tent5a, Tent5c, Tfap2a, Tgds, Tgfa, Tgfb1, Tgfb2, Tgfb3, Tgfbr3, Tgif1, Tiparp, Tll1, Tmem107, Tmem209, Tmem216, Tmem273, Tnf, Tnfrsf11a,
Tnfsf11, Tnn, Tnrc18, Tom1l2, Top2b, Tppp3, Traf3ip2, Traf6, Trappc10, Trex1, Trp53, Trp53bp2, Trp63, Trps1, Tshz1, Tuba1a, Tulp3, Twist1, Twsg1, Tyro3, Ubn2, Uros, Vangl2, Vax1, Vegfa,
Vps4a, Vwde, Wbp11, Wdfy3, Wdpcp, Wdr11, Wdr19, Wdr72, Wiz, Wnt10a, Wnt5a, Wnt9b, Wrn, Wsb2, Wwp2, Wwtr1, Ypel2, Zc2hc1b, Zdhhc2, Zdhhc20, Zeb1, Zfat, Zfhx4, Zfp950, Zic3,
Zic5, Zmpste24, Zmynd11, Zzef1
